DisGeNET Gene-Disease Associations
Organism: Homo sapiens
Source: Harmonizome
Gene-disease associations sourced from curated repositories, GWAS catalogues, animal models and the scientific literature

Plantar Ulcer: ALB, CRP
Alcohol-Induced Chronic Pancreatitis: CEL, HPGDS
Congenital Eventration Of Diaphragm: FBN1
Mite Allergy: ADIPOQ, ITGAL, ITGB2
Ovarian Cystic Disease: AMH, TIMP1
Wilms Tumor: CDKN1C, CIB2, TNF
Acute Conjunctivitis: PLD3, SMN1, SMN2
Reflex Sympathetic Dystrophy: BTG3, HLA-A, NR2E3, NTRK2, TRPV1
  OMIM mapping confirmed by DO. [SN]. (Human Disease Ontology, DOID_1811)
Neurocognitive Deficit: IDS
Midface Capillary Hemangioma: ESCO2, RECQL4
Small Cell Carcinoma Of The Cervix: CDKN2A, CHGA, HIF1A, MARCHF1, TP53, VIL1
Redundant Skin On Fingers: NPR2
  Loose and sagging skin of the fingers. (Human Phenotype Ontology, HP_0007516)
Dextrotransposition Of Aorta: CFC1, CFC1B, DVL2, HSPG2
Familial Creutzfeldt-Jakob: PRNP
Cleft Lip, Congenital Healed: BMP4
Congenital Junctional Epidermolysis Bullosa-Pyloric Atresia Syndrome: AFP
Kosaki Overgrowth Syndrome: AKT1, PDGFRB, PIK3CA, PIK3CB, PIK3CD, PIK3CG
Infection By Trypanosoma Evansi: HSP90AA1, MVK
Cardiac Angiosarcoma: POT1, TP53
Long Proximal Phalanx Of Finger: KIF22
  Increased length of the proximal phalanx of finger. (Human Phenotype Ontology, HP_0006127)
Opioid Abuse And Addiction: GRM2
Bonnevie-Ullrich Syndrome: CAT, GH1, NOS2, SOD1, SOD2
Taussig-Bing Anomaly: CFC1, GDF1, PTPN22, YES1
Lipid-Rich Breast Carcinoma: ERBB2
Human Ehrlichiosis: MMP12
Villitis Of Unknown Etiology: FCGR2A, FCGR2B, FCGR2C
Sarcoma, Avian: RHOB
Spondylodysplasia And Premature Pubarche: PAPSS2
Choroidal Neovascular Membrane (Disorder): ANG, BEST1, CCN2, CD34, VEGFA
Oedematous Pancreatitis: LEP
